Organism: Homo sapiens
Source: Enrichr library ARCHS4 TFs Coexp
Set type: genes whose expression correlates most with the named gene across public RNA-seq samples
Resource: http://amp.pharm.mssm.edu/archs4

Genes (299):
GIPC1 QSOX1 LOXL2 TEAD1 NR2F6 PTPN23 PRRC2A TSPAN9 CRYBG2 CDC42EP1 LAMA5 SEPTIN10 RRBP1 SH3PXD2A CPZ PLEC TRAF7 BGN TPM2 ARSI NID1 GNA11 RAI14 ABL1 MRGPRF
LMNA ITPKC CALD1 PYCR1 SORBS3 ADGRA2 PXDN CD276 GALNT2 TNFRSF12A CEP170B INF2 ANKRD52 PARVA SLC9A1 STC2 PHLDA3 MAP3K6 SH3BP4 TRAM2 CPSF1 KDELR2 KIRREL1 JUP ATN1
ARFGAP1 GBF1 CKAP4 COL1A1 TAGLN MXRA8 COL6A2 MDFI SSH3 PKP3 OSMR PLXNB1 RHBDF1 FERMT2 MYH9 NECTIN2 MYOF MYO1C ARHGEF17 VCL DMPK SMTN EPHA2 POFUT2 PLCB3
RAD23B FAM234A SNX33 ESRP2 COL4A2 EIF4G1 NOMO1 GPC1 EXT1 MAST2 PTPA SELENON CYTH3 EHD2 B4GALT2 CARM1 ITGB1 FLNA PRSS8 C11orf24 IRS1 COL6A3 LTBP1 PLXNA1 LOXL1
P4HB PCDH1 COL12A1 ADAM15 NCOR2 CD151 AMOTL2 ZC3H7B ATP2A2 NT5DC2 KANK2 ERF PRSS22 LAMC1 FSTL1 TBC1D16 CTNNA1 ACTN4 ADAMTS2 CTNND1 TGFB1I1 ARHGAP23 TEAD4 DAB2IP FLNC
CRIM1 AMOTL1 PACSIN3 NACC1 TEAD2 MMP2 LMNB2 NHERF2 PLCD3 CDC42BPB COL16A1 WNT5B NDST1 CUL7 CAPN1 FBN1 CCN1 SIX5 OBSL1 RABL6 GANAB BOK PXDC1 LZTS2 MARVELD1
PDGFRB S100A16 FOXP4 CUEDC1 DOCK1 TPM4 FGFRL1 DAG1 NFE2L1 MOGS LTBP2 SACK1G FKBP10 SLC1A5 EFEMP2 AJUBA SERPINH1 EMILIN1 INPPL1 LAMB2 SHC1 SPINT1 ADAMTS12 BCAR1 FRMD6
SFRP1 ASAP3 SNAI2 RHOC TRIP6 AGRN PPP1R13L LAD1 DLGAP4 LIMA1 RBPMS TMEM63B BCL9L CLUH MICALL1 SLC2A4RG TBX3 EPHB4 AHCY PTPN21 LAMB1 PTPRK OPLAH MAP4 SEC61A1
LRP5 CAVIN1 VASN SCAF1 RRAS RAB11FIP5 STRN4 SACK1H SPINDOC MRC2 FLII ACTN1 DVL3 TMEM184B PTPRF PLOD1 SH3D19 CCN2 NFATC4 IGFBP4 KDELR1 NXN CASKIN2 NOTCH3 HDLBP
CCND1 TIMP2 YAP1 LSR PCOLCE PTPRU FBLIM1 CALU CREB3L1 SLC12A4 PALLD COL18A1 SCRIB CAPN2 PTK7 TNS2 ZNF512B NECTIN1 BCAM NHSL3 EPS8L2 MFGE8 GPX8 SH3GL1 AKT1
KIF1C TUBB6 SURF4 NIBAN2 PDLIM7 P3H3 ARHGEF16 FLNB GLIS2 MGAT4B UBFD1 CAPNS1 GCN1 DVL1 SCARF2 AKT1S1 GAS6 LASP1 MMP15 SERINC2 TRIM28 COL6A1 BMP1 PLXNB2 DAPK3
YKT6 FN1 RARG CD248 MYL9 LRP1 CLIC4 SYDE1 TRIP10 SLC39A7 DLG5 SLC4A2 DLST NID2 ITGB5 TAX1BP3 TMEM214 SRF COL5A1 COL7A1 SEMA3F CYB5R3 CHPF FZD2

Gene list: TEAD3 human tf ARCHS4 coexpression
